# abnormal dendritic cell migration

Organism: Mus musculus
Source: Mouse Genome Informatics, Mammalian Phenotype annotations of single-gene genotypes

any anomaly in the movement of dendritic cells from one site to another

Genes whose perturbation gives this phenotype (2):
- Pla2g2d (phospholipase A2, group IID): Pla2g2d<tm1.1Mhg>/Pla2g2d<tm1.1Mhg> PMID:26392224
- Plet1 (placenta expressed transcript 1): Plet1<tm1Cupe>/Plet1<tm1Cupe> PMID:30537036

Further genes annotated to more specific terms (11):
- Ccl2 (C-C motif chemokine ligand 2)
- Ccr2 (C-C motif chemokine receptor 2)
- Ccr7 (C-C motif chemokine receptor 7)
- Ccrl2 (C-C motif chemokine receptor-like 2)
- Flt3l (FMS-like tyrosine kinase 3 ligand)
- Fpr2 (formyl peptide receptor 2)
- Fscn1 (fascin actin-bundling protein 1)
- Hpse (heparanase)
- Ifng (interferon gamma)
- Marco (macrophage receptor with collagenous structure)
- Plcg2 (phospholipase C, gamma 2)

Identifier: MP:0020349
Parent terms: is a abnormal dendritic cell physiology; is a abnormal leukocyte migration
Child terms with annotated genes: abnormal dendritic cell chemotaxis (11)
